Organism: Aspergillus nidulans FGSC A4
Source: Gene Ontology annotations
Aspect: molecular function
Evidence codes: IBA biological aspect of ancestor; IEA electronic annotation

Genes annotated directly (2):
- nte1 (lysophospholipase): enables, IEA
- ANIA_05320 (SGNH/GDSL hydrolase family protein): enables, IEA

Genes annotated directly: enables, IBA (11):
- ANIA_09203 (uncharacterized protein)
- ANIA_07213 (uncharacterized protein)
- faeB
- ANIA_03559 (uncharacterized protein)
- ANIA_00325 (putative alpha/beta hydrolase)
- ANIA_07394 (uncharacterized protein)
- ANIA_04040 (uncharacterized protein)
- ANIA_01963 (uncharacterized protein)
- ANIA_09264 (uncharacterized protein)
- ANIA_10908 (uncharacterized protein)
- ANIA_02697 (uncharacterized protein)

Further genes annotated to more specific terms (85):
ANIA_08853 ANIA_10195 ANIA_06389 ANIA_09106 ANIA_06526 ANIA_04573 ANIA_09241 ANIA_09410 ANIA_01294 ANIA_08900 ANIA_00285 ANIA_06950 ANIA_07158 atg15 ANIA_01688 ANIA_03037 ANIA_03824 axeA ANIA_07948 ANIA_07292 ANIA_06383 ANIA_01675 ANIA_09213 ANIA_02720 ANIA_04584
ANIA_01798 ANIA_03276 ANIA_08314 ANIA_10605 cut3 ANIA_04684 AN0408 ANIA_07403 ANIA_00705 ANIA_05608 ANIA_07792 ANIA_00372 ANIA_04046 ANIA_04473 ANIA_04155 ppe1 ANIA_06211 ANIA_05321 ANIA_04860 ANIA_06621 ANIA_07233 ANIA_01713 ANIA_04154 ANIA_10249 ANIA_08046
ANIA_03318 ANIA_10805 ANIA_05159 ANIA_05402 ANIA_10277 ala1 ANIA_05016 ANIA_09260 ANIA_04531 ANIA_03702 ANIA_07966 ANIA_03084 ANIA_10393 ANIA_08832 ANIA_05379 ANIA_06773 ANIA_05183 ANIA_06555 cut4 ANIA_01433 ANIA_02834 faeC ANIA_09130 ANIA_06464 ANIA_07407
AN2528 ANIA_10747 ANIA_05777 ANIA_06148 ANIA_01799 ANIA_05944 ANIA_10875 cut1 pmeA cut2

GO term: carboxylic ester hydrolase activity
Catalysis of the hydrolysis of a carboxylic ester bond.
Identifier: GO:0052689
Parent terms: is a hydrolase activity, acting on ester bonds
Child terms with annotated genes: aminoacyl-tRNA deacylase activity (8); 1-alkyl-2-acetylglycerophosphocholine esterase activity (2); peptidyl-tRNA hydrolase activity (3); arylesterase activity (1); cholinesterase activity (2); gluconolactonase activity (1); A2-type glycerophospholipase activity (10); sterol ester esterase activity (3); triacylglycerol lipase activity (13); 6-phosphogluconolactonase activity (1); pectinesterase activity (3); feruloyl esterase activity (10); short-chain carboxylesterase activity (4); acetylxylan esterase activity (1); monoacylglycerol lipase activity (5); cutinase activity (4); protein methylesterase activity (1); carboxylesterase activity (23); FAHFA hydrolase activity (1); A1-type glycerophospholipase activity (5)
